CUGGGAU
Homo sapiens, miEAA, miRBase Seed family mature

microRNAs (2):
hsa-miR-619-5p, hsa-miR-6506-5p
